# allergic rhinitis

Organism: Mus musculus
Source: Alliance of Genome Resources disease annotations
Evidence codes: IEA electronic annotation

A rhinitis that is an allergic inflammation and irritation of the nasal airways involving sneezing, runny nose, nasal congestion, itching and tearing of the eyes caused by exposure to an allergen such as pollen, dust, mold, animal dander and droppings of cockroaches or house dust mites.

Associated genes (120):
- Abcb1a (ATP-binding cassette, sub-family B member 1A): implicated via orthology, IEA based on ABCB1 (Hsa)
- Abcb1b (ATP-binding cassette, sub-family B member 1B): implicated via orthology, IEA based on ABCB1 (Hsa)
- Ace (angiotensin I converting enzyme): implicated via orthology, IEA based on ACE (Hsa)
- Adipoq (adiponectin, C1Q and collagen domain containing): marker via orthology, IEA based on ADIPOQ (Hsa)
- Alox5 (arachidonate 5-lipoxygenase): marker via orthology, IEA based on ALOX5 (Hsa)
- Alox5ap (arachidonate 5-lipoxygenase activating protein): marker via orthology, IEA based on ALOX5AP (Hsa)
- Apoa4 (apolipoprotein A-IV): marker via orthology, IEA based on APOA4 (Hsa)
- Bcl2 (B cell leukemia/lymphoma 2): marker via orthology, IEA based on Bcl2 (Rno)
- Bdnf (brain derived neurotrophic factor): marker via orthology, IEA based on BDNF (Hsa)
- Cat (catalase): marker via orthology, IEA based on CAT (Hsa)
- Ccl11 (C-C motif chemokine ligand 11): implicated via orthology, IEA based on Ccl11 (Rno)
- Ccl12 (C-C motif chemokine ligand 12): marker via orthology, IEA based on CCL2 (Hsa)
- Ccl2 (C-C motif chemokine ligand 2): marker via orthology, IEA based on CCL2 (Hsa)
- Ccl26 (C-C motif chemokine ligand 26): marker via orthology, IEA based on CCL26 (Hsa)
- Ccl5 (C-C motif chemokine ligand 5): marker via orthology, IEA based on CCL5 (Hsa)
- Ccr2 (C-C motif chemokine receptor 2): marker via orthology, IEA based on CCR2 (Hsa)
- Ccr5 (C-C motif chemokine receptor 5): marker via orthology, IEA based on CCR5 (Hsa)
- Cd40 (CD40 antigen): marker via orthology, IEA based on CD40 (Hsa)
- Cd40lg (CD40 ligand): marker via orthology, IEA based on CD40LG (Hsa)
- Cd86 (CD86 antigen): marker via orthology, IEA based on CD86 (Hsa)
- Chia1 (chitinase, acidic 1): marker via orthology, IEA based on CHIA (Hsa)
- Chil3 (chitinase-like 3): marker via orthology, IEA based on CHIA (Hsa)
- Chil4 (chitinase-like 4): marker via orthology, IEA based on CHIA (Hsa)
- Chil5 (chitinase-like 5): marker via orthology, IEA based on CHIA (Hsa)
- Chil6 (chitinase-like 6): marker via orthology, IEA based on CHIA (Hsa)
- Chit1 (chitinase 1): marker via orthology, IEA based on CHIT1 (Hsa)
- Clec16a (C-type lectin domain family 16, member A): implicated via orthology, IEA based on CLEC16A (Hsa)
- Cma1 (chymase 1, mast cell): marker via orthology, IEA based on CMA1 (Hsa)
- Crlf2 (cytokine receptor-like factor 2): implicated via orthology, IEA based on CRLF2 (Hsa)
- Ctla4 (cytotoxic T-lymphocyte-associated protein 4): implicated via orthology, IEA based on CTLA4 (Hsa)
- Cxcr1 (C-X-C motif chemokine receptor 1): marker via orthology, IEA based on CXCR1 (Hsa)
- Cxcr2 (C-X-C motif chemokine receptor 2): marker via orthology, IEA based on CXCR2 (Hsa)
- Cyp2c29 (cytochrome P450, family 2, subfamily c, polypeptide 29): implicated via orthology, IEA based on CYP2C19 (Hsa)
- Cyp2c37 (cytochrome P450, family 2. subfamily c, polypeptide 37): implicated via orthology, IEA based on CYP2C19 (Hsa)
- Cyp2c38 (cytochrome P450, family 2, subfamily c, polypeptide 38): implicated via orthology, IEA based on CYP2C19 (Hsa)
- Cyp2c39 (cytochrome P450, family 2, subfamily c, polypeptide 39): implicated via orthology, IEA based on CYP2C19 (Hsa)
- Cyp2c50 (cytochrome P450, family 2, subfamily c, polypeptide 50): implicated via orthology, IEA based on CYP2C19 (Hsa)
- Dnah5 (dynein, axonemal, heavy chain 5): implicated via orthology, IEA based on DNAH5 (Hsa)
- Egr1 (early growth response 1): implicated via orthology, IEA based on EGR1 (Hsa)
- Emsy (EMSY, BRCA2-interacting transcriptional repressor): implicated via orthology, IEA based on EMSY (Hsa)
- Ercc1 (excision repair cross-complementing rodent repair deficiency, complementation group 1): implicated via orthology, IEA based on ERCC1 (Hsa)
- F2 (coagulation factor II): marker via orthology, IEA based on F2 (Hsa)
- F2rl1 (F2R like trypsin receptor 1): marker via orthology, IEA based on F2RL1 (Hsa)
- Fcgr4 (Fc receptor, IgG, low affinity IV): implicated via orthology, IEA based on FCGR3A (Hsa)
- Fga (fibrinogen alpha chain): implicated via orthology, IEA based on FGA (Hsa)
- Glcci1 (glucocorticoid induced transcript 1): implicated via orthology, IEA based on GLCCI1 (Hsa)
- Gsto1 (glutathione S-transferase omega 1): marker via orthology, IEA based on GSTO1 (Hsa)
- Gstp1 (glutathione S-transferase, pi 1): implicated via orthology, IEA based on GSTP1 (Hsa)
- Gstp2 (glutathione S-transferase, pi 2): implicated via orthology, IEA based on GSTP1 (Hsa)
- Gstp3 (glutathione S-transferase pi 3): implicated via orthology, IEA based on GSTP1 (Hsa)
- H2-Ab1 (histocompatibility 2, class II antigen A, beta 1): implicated via orthology, IEA based on HLA-DQB1 (Hsa)
- H2-D1 (histocompatibility 2, D region locus 1): marker via orthology, IEA based on HLA-G (Hsa)
- H2-K1 (histocompatibility 2, K1, K region): marker via orthology, IEA based on HLA-G (Hsa)
- H2-L (histocompatibility 2, D region locus L): marker via orthology, IEA based on HLA-G (Hsa)
- H2-Q1 (histocompatibility 2, Q region locus 1): marker via orthology, IEA based on HLA-G (Hsa)
- H2-Q10 (histocompatibility 2, Q region locus 10): marker via orthology, IEA based on HLA-G (Hsa)
- H2-Q2 (histocompatibility 2, Q region locus 2): marker via orthology, IEA based on HLA-G (Hsa)
- H2-Q4 (histocompatibility 2, Q region locus 4): marker via orthology, IEA based on HLA-G (Hsa)
- H2-Q6 (histocompatibility 2, Q region locus 6): marker via orthology, IEA based on HLA-G (Hsa)
- H2-Q7 (histocompatibility 2, Q region locus 7): marker via orthology, IEA based on HLA-G (Hsa)
- H2-Q8 (histocompatibility 2, Q region locus 8): marker via orthology, IEA based on HLA-G (Hsa)
- H2-T23 (histocompatibility 2, T region locus 23): marker via orthology, IEA based on HLA-G (Hsa)
- Hmox1 (heme oxygenase 1): marker via orthology, IEA based on HMOX1 (Hsa)
- Icam1 (intercellular adhesion molecule 1): marker via orthology, IEA based on ICAM1 (Hsa)
- Ifng (interferon gamma): implicated via orthology, IEA based on Ifng (Rno) | marker via orthology, IEA based on IFNG (Hsa)
- Ifngr1 (interferon gamma receptor 1): implicated via orthology, IEA based on IFNGR1 (Hsa)
- Ighe (Immunoglobulin heavy constant epsilon): implicated via orthology, IEA based on IGHE (Hsa)
- Il10 (interleukin 10): marker via orthology, IEA based on IL10 (Hsa)
- Il12rb1 (interleukin 12 receptor, beta 1): implicated via orthology, IEA based on IL12RB1 (Hsa)
- Il13 (interleukin 13): implicated via orthology, IEA based on IL13 (Hsa)
- Il13ra2 (interleukin 13 receptor, alpha 2): marker via orthology, IEA based on IL13RA2 (Hsa)
- Il17a (interleukin 17A): marker via orthology, IEA based on IL17A (Hsa) | implicated via orthology, IEA based on IL17A (Hsa)
- Il17f (interleukin 17F): marker via orthology, IEA based on IL17F (Hsa)
- Il18 (interleukin 18): implicated via orthology, IEA based on IL18 (Hsa)
- Il1a (interleukin 1 alpha): implicated via orthology, IEA based on IL1A (Hsa)
- Il1b (interleukin 1 beta): marker via orthology, IEA based on IL1B (Hsa)
- Il1r1 (interleukin 1 receptor, type I): implicated via orthology, IEA based on IL1R1 (Hsa)
- Il2 (interleukin 2): marker via orthology, IEA based on IL2 (Hsa), Il2 (Rno)
- Il25 (interleukin 25): marker via orthology, IEA based on IL25 (Hsa)
- Il3 (interleukin 3): implicated via orthology, IEA based on IL3 (Hsa)
- Il4 (interleukin 4): marker via orthology, IEA based on IL4 (Hsa), Il4 (Rno) | implicated via orthology, IEA based on IL4 (Hsa)
- Il5 (interleukin 5): marker via orthology, IEA based on IL5 (Hsa), Il5 (Rno)
- Irak4 (interleukin-1 receptor-associated kinase 4): implicated via orthology, IEA based on IRAK4 (Hsa)
- Itgb2 (integrin beta 2): marker via orthology, IEA based on Itgb2 (Rno)
- Kdr (kinase insert domain protein receptor): marker via orthology, IEA based on KDR (Hsa)
- Lpp (LIM domain containing preferred translocation partner in lipoma): implicated via orthology, IEA based on LPP (Hsa)
- Ltc4s (leukotriene C4 synthase): implicated via orthology, IEA based on LTC4S (Hsa)
- Mmp2 (matrix metallopeptidase 2): marker via orthology, IEA based on MMP2 (Hsa)
- Mmp9 (matrix metallopeptidase 9): marker via orthology, IEA based on MMP9 (Hsa)
- Muc1 (mucin 1, transmembrane): marker via orthology, IEA based on MUC1 (Hsa), Muc1 (Rno) | implicated via orthology, IEA based on Muc1 (Rno)
- Muc5ac (mucin 5, subtypes A and C, tracheobronchial/gastric): marker via orthology, IEA based on Muc5ac (Rno)
- Nod1 (nucleotide-binding oligomerization domain containing 1): implicated via orthology, IEA based on NOD1 (Hsa) | marker via orthology, IEA based on NOD1 (Hsa)
- Nod2 (nucleotide-binding oligomerization domain containing 2): implicated via orthology, IEA based on NOD2 (Hsa) | marker via orthology, IEA based on NOD2 (Hsa)
- Nos2 (nitric oxide synthase 2, inducible): marker via orthology, IEA based on NOS2 (Hsa)
- Nos3 (nitric oxide synthase 3, endothelial cell): implicated via orthology, IEA based on NOS3 (Hsa)
- Npsr1 (neuropeptide S receptor 1): implicated via orthology, IEA based on NPSR1 (Hsa)
- Nr3c1 (nuclear receptor subfamily 3, group C, member 1): marker via orthology, IEA based on NR3C1 (Hsa)
- Pon1 (paraoxonase 1): marker via orthology, IEA based on PON1 (Hsa)
- Pparg (peroxisome proliferator activated receptor gamma): marker via orthology, IEA based on PPARG (Hsa)
- Prkg1 (protein kinase, cGMP-dependent, type I): marker via orthology, IEA based on Prkg1 (Rno)
- Ptgs1 (prostaglandin-endoperoxide synthase 1): marker via orthology, IEA based on PTGS1 (Hsa)
- Rnase2a (ribonuclease, RNase A family, 2A (liver, eosinophil-derived neurotoxin)): marker via orthology, IEA based on Rnase3 (Rno)
- Rora (RAR-related orphan receptor alpha): implicated via orthology, IEA based on RORA (Hsa)
- Scgb1a1 (secretoglobin, family 1A, member 1): marker via orthology, IEA based on SCGB1A1 (Hsa)
- Scgb3a2 (secretoglobin, family 3A, member 2): implicated via orthology, IEA based on SCGB3A2 (Hsa)
- Tacr1 (tachykinin receptor 1): marker via orthology, IEA based on Tacr1 (Rno)
- Tbxa2r (thromboxane A2 receptor): implicated via orthology, IEA based on TBXA2R (Hsa)
- Tgfb1 (transforming growth factor, beta 1): marker via orthology, IEA based on Tgfb1 (Rno)
- Tlr2 (toll-like receptor 2): implicated via orthology, IEA based on TLR2 (Hsa) | marker via orthology, IEA based on TLR2 (Hsa)
- Tlr3 (toll-like receptor 3): marker via orthology, IEA based on TLR3 (Hsa)
- Tlr4 (toll-like receptor 4): implicated via orthology, IEA based on TLR4 (Hsa)
- Tlr7 (toll-like receptor 7): implicated via orthology, IEA based on TLR7 (Hsa)
- Tlr8 (toll-like receptor 8): implicated via orthology, IEA based on TLR8 (Hsa)
- Tlr9 (toll-like receptor 9): marker via orthology, IEA based on TLR9 (Hsa)
- Tnc (tenascin C): implicated via orthology, IEA based on TNC (Hsa)
- Tns1 (tensin 1): implicated via orthology, IEA based on TNS1 (Hsa)
- Tslp (thymic stromal lymphopoietin): marker via orthology, IEA based on TSLP (Hsa)
- Vegfa (vascular endothelial growth factor A): marker via orthology, IEA based on VEGFA (Hsa)
- Wdr36 (WD repeat domain 36): implicated via orthology, IEA based on WDR36 (Hsa)
- Xpc (xeroderma pigmentosum, complementation group C): implicated via orthology, IEA based on XPC (Hsa)

Identifier: DOID:4481
Synonyms: allergic rhinitides; ALRH; atopic rhinitis; non-seasonal allergic rhinitis; perenial allergic rhinitis; pollenosis
Parent terms: is a respiratory allergy; is a rhinitis
